CGE_294, allen brain
Homo sapiens, Human Reference Atlas ASCT+B tables

Located in: brain
Organ: allen brain
References: Siletti, Kimberly et al. 2022. "Transcriptomic diversity of cell types across the adult human brain." bioRxiv. https://doi.org/10.1101/2022.10.12.511898; https://doi.org/10.1101/2022.10.12.511898

Gene markers (2):
- ABI3BP (ABI family member 3 binding protein)
- VIP (vasoactive intestinal peptide)
